# synaptic transmission, dopaminergic

Organism: Caenorhabditis elegans
Source: Gene Ontology annotations
Aspect: biological process
Evidence codes: IBA biological aspect of ancestor; IEA electronic annotation

The vesicular release of dopamine. from a presynapse, across a chemical synapse, the subsequent activation of dopamine receptors at the postsynapse of a target cell (neuron, muscle, or secretory cell) and the effects of this activation on the postsynaptic membrane potential and ionic composition of the postsynaptic cytosol. This process encompasses both spontaneous and evoked release of neurotransmitter and all parts of synaptic vesicle exocytosis. Evoked transmission starts with the arrival of an action potential at the presynapse.

Genes annotated directly (1):
- cat-2 (Biopterin-dependent aromatic amino acid hydroxylase family profile domain-containing protein;Tyrosine 3-monooxygenase): involved in, IBA

Genes annotated directly: involved in, IEA (4):
dop-4, dop-1, dop-2, dop-3

Further genes annotated to more specific terms (1):
dat-1

Identifier: GO:0001963
Synonyms: dopaminergic synaptic transmission
Parent terms: is a chemical synaptic transmission
Child terms with annotated genes: dopamine uptake involved in synaptic transmission (1)
